Organism: Homo sapiens
Source: miEAA, miRWalk Diseases mature

microRNAs (3):
hsa-miR-138-5p hsa-miR-196a-5p hsa-miR-199a-5p

microRNA set: Ascites
